# Bartter disease

Organism: Xenopus laevis
Source: Alliance of Genome Resources disease annotations
Evidence codes: IEA electronic annotation

A group of disorders caused by defective salt reabsorption in the ascending LOOP OF HENLE. It is characterized by severe salt-wasting, HYPOKALEMIA; HYPERCALCIURIA; metabolic ALKALOSIS, and hyper-reninemic HYPERALDOSTERONISM without HYPERTENSION. There are several subtypes including ones due to mutations in the renal specific SODIUM-POTASSIUM-CHLORIDE SYMPORTERS.

Associated genes (3):
- bsnd.L (barttin CLCNK-type chloride channel accessory beta subunit L homeolog): implicated via orthology, IEA based on BSND (Hsa)
- bsnd.S (barttin CLCNK-type chloride channel accessory beta subunit S homeolog): implicated via orthology, IEA based on BSND (Hsa)
- slc12a1.L (solute carrier family 12 member 1 L homeolog): implicated via orthology, IEA based on SLC12A1 (Hsa)

Further genes annotated to more specific terms (4):
- clcnkb.L (chloride channel, voltage-sensitive Kb L homeolog)
- clcnkb.S (chloride channel, voltage-sensitive Kb S homeolog)
- kcnj1.L (potassium inwardly rectifying channel subfamily J member 1 L homeolog)
- kcnj1.S (potassium inwardly rectifying channel subfamily J member 1 S homeolog)

Identifier: DOID:445
Synonyms: aldosteronism with hyperplasia of the adrenal cortex; Bartter's Disease; Bartter's syndrome; Bartters Disease; Bartters syndrome; Bartter syndrome
Parent terms: is a monogenic disease; is a syndrome; is a primary hyperaldosteronism; is a renal tubular transport disease
Child terms with annotated genes: Bartter disease type 1 (1); Bartter disease type 2 (2); Bartter disease type 3 (2); Bartter disease type 4A (2); Bartter disease type 4b (2)
